GO term: RNA localization to chromatin
Species: Mus musculus
Database: Gene Ontology annotations
Description: A process in which RNA is transported to and maintained in a part of a chromosome that is organized into chromatin.
Identifier: GO:1990280
Synonyms: RNA localisation to chromatin
Parent terms: is a RNA localization
Aspect: biological process
Evidence codes: IMP mutant phenotype

Genes annotated directly (1):
- Hnrnpu (heterogeneous nuclear ribonucleoprotein U): involved in, IMP PMID:20833368
